Gene set: dipeptidase activity
Species: Homo sapiens
Database: Harmonizome dataset GO Molecular Function Annotations 2025
Description: Catalysis of the hydrolysis of a dipeptide. (Gene Ontology, GO_0016805)
Link: http://amigo.geneontology.org/amigo/term/GO:0016805
Set type: molecular function
Association: gene-molecular function associations from curated gene annotations
Measurement: association by literature curation

Genes (11):
DPEP1, DPEP2, NAALAD2, PEPD, ACE, PM20D2, DPEP3, CNDP1, CNDP2, CPQ, MEP1A
